positive regulation of apoptotic process (GO:0043065)
Mus musculus, miEAA, GO Annotations indirect mature

microRNAs (374):
mmu-let-7b-5p, mmu-let-7e-5p, mmu-let-7i-5p, mmu-miR-101a-3p, mmu-miR-101b-3p, mmu-miR-103-3p, mmu-miR-106a-5p, mmu-miR-106b-5p, mmu-miR-107-3p, mmu-miR-10a-3p, mmu-miR-10a-5p, mmu-miR-10b-5p, mmu-miR-1187, mmu-miR-1188-5p, mmu-miR-1192, mmu-miR-1194, mmu-miR-1195, mmu-miR-1197-3p, mmu-miR-1198-5p, mmu-miR-1199-5p, mmu-miR-122-5p, mmu-miR-124-3p, mmu-miR-1249-3p, mmu-miR-1251-5p, mmu-miR-125a-3p,
mmu-miR-125a-5p, mmu-miR-125b-2-3p, mmu-miR-125b-5p, mmu-miR-1264-3p, mmu-miR-127-3p, mmu-miR-128-3p, mmu-miR-129-1-3p, mmu-miR-129-2-3p, mmu-miR-129-5p, mmu-miR-1306-3p, mmu-miR-130b-3p, mmu-miR-132-3p, mmu-miR-133a-3p, mmu-miR-133b-3p, mmu-miR-134-5p, mmu-miR-135a-5p, mmu-miR-136-5p, mmu-miR-137-3p, mmu-miR-138-5p, mmu-miR-139-5p, mmu-miR-140-5p, mmu-miR-141-3p, mmu-miR-142a-3p, mmu-miR-142a-5p, mmu-miR-143-3p,
mmu-miR-143-5p, mmu-miR-144-3p, mmu-miR-145a-5p, mmu-miR-146a-3p, mmu-miR-146a-5p, mmu-miR-146b-5p, mmu-miR-148a-3p, mmu-miR-149-5p, mmu-miR-150-5p, mmu-miR-151-5p, mmu-miR-152-3p, mmu-miR-154-5p, mmu-miR-155-5p, mmu-miR-15a-5p, mmu-miR-16-5p, mmu-miR-17-3p, mmu-miR-17-5p, mmu-miR-181a-5p, mmu-miR-181b-5p, mmu-miR-181c-3p, mmu-miR-182-5p, mmu-miR-183-5p, mmu-miR-184-3p, mmu-miR-1843b-5p, mmu-miR-185-5p,
mmu-miR-187-3p, mmu-miR-1894-5p, mmu-miR-1895, mmu-miR-1896, mmu-miR-1897-3p, mmu-miR-1897-5p, mmu-miR-18a-5p, mmu-miR-18b-5p, mmu-miR-190a-5p, mmu-miR-1927, mmu-miR-1933-3p, mmu-miR-194-5p, mmu-miR-1941-5p, mmu-miR-1943-5p, mmu-miR-1946a, mmu-miR-1946b, mmu-miR-1948-3p, mmu-miR-1952, mmu-miR-1955-3p, mmu-miR-195a-5p, mmu-miR-1968-5p, mmu-miR-1970, mmu-miR-199a-3p, mmu-miR-199a-5p, mmu-miR-19a-3p,
mmu-miR-19b-3p, mmu-miR-1a-3p, mmu-miR-1b-5p, mmu-miR-200a-3p, mmu-miR-200b-3p, mmu-miR-200c-3p, mmu-miR-202-5p, mmu-miR-203-3p, mmu-miR-203-5p, mmu-miR-204-5p, mmu-miR-205-5p, mmu-miR-206-3p, mmu-miR-208a-3p, mmu-miR-208b-3p, mmu-miR-20a-5p, mmu-miR-20b-5p, mmu-miR-210-3p, mmu-miR-210-5p, mmu-miR-211-5p, mmu-miR-212-3p, mmu-miR-2136, mmu-miR-214-3p, mmu-miR-216a-5p, mmu-miR-216b-5p, mmu-miR-217-5p,
mmu-miR-218-5p, mmu-miR-21a-5p, mmu-miR-22-3p, mmu-miR-221-3p, mmu-miR-223-3p, mmu-miR-224-5p, mmu-miR-23a-3p, mmu-miR-23a-5p, mmu-miR-23b-3p, mmu-miR-24-3p, mmu-miR-26a-5p, mmu-miR-26b-5p, mmu-miR-27a-3p, mmu-miR-27a-5p, mmu-miR-27b-3p, mmu-miR-290a-5p, mmu-miR-292a-5p, mmu-miR-296-3p, mmu-miR-297a-5p, mmu-miR-297b-3p, mmu-miR-297b-5p, mmu-miR-297c-5p, mmu-miR-298-5p, mmu-miR-29a-3p, mmu-miR-29a-5p,
mmu-miR-29b-1-5p, mmu-miR-29b-2-5p, mmu-miR-29b-3p, mmu-miR-29c-3p, mmu-miR-301a-3p, mmu-miR-301b-3p, mmu-miR-302a-3p, mmu-miR-3064-5p, mmu-miR-3065-5p, mmu-miR-3066-5p, mmu-miR-3069-5p, mmu-miR-3070-2-3p, mmu-miR-3070-3p, mmu-miR-3071-5p, mmu-miR-3072-3p, mmu-miR-3073a-5p, mmu-miR-3074-5p, mmu-miR-3075-5p, mmu-miR-3076-5p, mmu-miR-3079-5p, mmu-miR-3082-5p, mmu-miR-3084-3p, mmu-miR-3085-3p, mmu-miR-3087-3p, mmu-miR-3089-5p,
mmu-miR-3095-5p, mmu-miR-3097-3p, mmu-miR-3097-5p, mmu-miR-3098-3p, mmu-miR-30b-5p, mmu-miR-30e-5p, mmu-miR-31-5p, mmu-miR-3100-3p, mmu-miR-3100-5p, mmu-miR-3102-3p, mmu-miR-3102-5p, mmu-miR-3103-3p, mmu-miR-3106-5p, mmu-miR-3108-5p, mmu-miR-3109-3p, mmu-miR-320-3p, mmu-miR-324-3p, mmu-miR-329-3p, mmu-miR-331-3p, mmu-miR-335-3p, mmu-miR-338-3p, mmu-miR-338-5p, mmu-miR-339-5p, mmu-miR-340-5p, mmu-miR-342-3p,
mmu-miR-342-5p, mmu-miR-343, mmu-miR-344-3p, mmu-miR-344c-3p, mmu-miR-344d-3p, mmu-miR-344e-3p, mmu-miR-344f-3p, mmu-miR-346-5p, mmu-miR-3470b, mmu-miR-3471, mmu-miR-3472, mmu-miR-3473a, mmu-miR-3473c, mmu-miR-3473d, mmu-miR-34a-3p, mmu-miR-34a-5p, mmu-miR-34b-3p, mmu-miR-34b-5p, mmu-miR-34c-5p, mmu-miR-351-5p, mmu-miR-3572-3p, mmu-miR-362-3p, mmu-miR-362-5p, mmu-miR-363-5p, mmu-miR-365-3p,
mmu-miR-369-3p, mmu-miR-374b-5p, mmu-miR-375-3p, mmu-miR-376c-3p, mmu-miR-377-3p, mmu-miR-378b, mmu-miR-380-3p, mmu-miR-381-3p, mmu-miR-384-3p, mmu-miR-3964, mmu-miR-3968, mmu-miR-3971, mmu-miR-410-3p, mmu-miR-410-5p, mmu-miR-423-5p, mmu-miR-425-5p, mmu-miR-429-3p, mmu-miR-434-3p, mmu-miR-448-3p, mmu-miR-449a-3p, mmu-miR-450b-3p, mmu-miR-450b-5p, mmu-miR-451a, mmu-miR-453, mmu-miR-455-3p,
mmu-miR-465a-3p, mmu-miR-465a-5p, mmu-miR-465b-3p, mmu-miR-465b-5p, mmu-miR-465c-3p, mmu-miR-465c-5p, mmu-miR-466a-3p, mmu-miR-466a-5p, mmu-miR-466b-3p, mmu-miR-466c-3p, mmu-miR-466d-3p, mmu-miR-466d-5p, mmu-miR-466e-3p, mmu-miR-466e-5p, mmu-miR-466f-3p, mmu-miR-466f-5p, mmu-miR-466h-3p, mmu-miR-466h-5p, mmu-miR-466i-3p, mmu-miR-466i-5p, mmu-miR-466j, mmu-miR-466k, mmu-miR-466l-3p, mmu-miR-466l-5p, mmu-miR-466m-3p,
mmu-miR-466m-5p, mmu-miR-466n-3p, mmu-miR-466n-5p, mmu-miR-466o-3p, mmu-miR-466p-3p, mmu-miR-466p-5p, mmu-miR-466q, mmu-miR-467a-5p, mmu-miR-467f, mmu-miR-467g, mmu-miR-484, mmu-miR-486a-5p, mmu-miR-491-5p, mmu-miR-493-3p, mmu-miR-494-3p, mmu-miR-495-3p, mmu-miR-499-5p, mmu-miR-500-3p, mmu-miR-501-3p, mmu-miR-501-5p, mmu-miR-503-5p, mmu-miR-505-5p, mmu-miR-509-5p, mmu-miR-5101, mmu-miR-5107-5p,
mmu-miR-511-3p, mmu-miR-511-5p, mmu-miR-5116, mmu-miR-5119, mmu-miR-5125, mmu-miR-5126, mmu-miR-5127, mmu-miR-5128, mmu-miR-5134-5p, mmu-miR-5135, mmu-miR-539-3p, mmu-miR-539-5p, mmu-miR-541-5p, mmu-miR-542-3p, mmu-miR-544-3p, mmu-miR-544-5p, mmu-miR-546, mmu-miR-547-3p, mmu-miR-568, mmu-miR-590-3p, mmu-miR-590-5p, mmu-miR-599, mmu-miR-615-5p, mmu-miR-654-3p, mmu-miR-665-3p,
mmu-miR-667-3p, mmu-miR-668-3p, mmu-miR-669b-5p, mmu-miR-669c-3p, mmu-miR-669d-5p, mmu-miR-669f-3p, mmu-miR-669i, mmu-miR-669j, mmu-miR-669m-3p, mmu-miR-669m-5p, mmu-miR-672-3p, mmu-miR-674-5p, mmu-miR-680, mmu-miR-683, mmu-miR-684, mmu-miR-686, mmu-miR-687, mmu-miR-690, mmu-miR-6902-3p, mmu-miR-691, mmu-miR-694, mmu-miR-696, mmu-miR-7008-3p, mmu-miR-7026-3p, mmu-miR-703,
mmu-miR-704, mmu-miR-706, mmu-miR-709, mmu-miR-712-5p, mmu-miR-713, mmu-miR-717, mmu-miR-743a-3p, mmu-miR-743b-3p, mmu-miR-743b-5p, mmu-miR-758-3p, mmu-miR-760-5p, mmu-miR-764-3p, mmu-miR-767, mmu-miR-7a-5p, mmu-miR-7b-5p, mmu-miR-804, mmu-miR-875-3p, mmu-miR-876-3p, mmu-miR-876-5p, mmu-miR-878-5p, mmu-miR-883a-5p, mmu-miR-9-5p, mmu-miR-92a-3p, mmu-miR-98-5p
